Disease: Systemic Inflammatory Response Syndrome
Species: Homo sapiens
Database: Rat Genome Database disease ontology annotations
Description: A systemic inflammatory response to a variety of clinical insults, characterized by two or more of the following conditions: (1) fever >38 degrees C or HYPOTHERMIA <36 degrees C; (2) TACHYCARDIA >90 beat/minute; (3) tachypnea >24 breaths/minute; (4) LEUKOCYTOSIS >12,000 cells/cubic mm or 10% immature forms. While usually related to infection, SIRS can also be associated with noninfectious insults such as TRAUMA; BURNS; or PANCREATITIS. If infection is involved, a patient with SIRS is said to have SEPSIS.
Identifier: DOID:9000169
Synonyms: Sepsis Syndrome; Sepsis Syndromes
Parent terms: is a syndrome; is a Shock; is a Inflammation
Child terms with annotated genes: Sepsis (384); Fetal Inflammatory Response Syndrome (1)
Further genes annotated only to more specific terms: 377
Evidence codes: IAGP association of genotype and phenotype; IEP expression pattern; ISO sequence orthology

Genes annotated directly (10):
- MIR223 (microRNA 223): IEP PMID:24680405
- NOS2 (nitric oxide synthase 2): ISO PMID:21975127
- IL1B (interleukin 1 beta): ISO PMID:22253906
- TNFRSF1B (TNF receptor superfamily member 1B): ISO PMID:21195213
- F3 (coagulation factor III, tissue factor): IEP PMID:9366751
- THBD (thrombomodulin): IEP PMID:15187749
- PLAUR (plasminogen activator, urokinase receptor): disease progression, IEP PMID:18197443
- CFH (complement factor H): IAGP PMID:20351616
- B2M (beta-2-microglobulin): IEP PMID:19527385
- VDR (vitamin D receptor): susceptibility, IAGP PMID:25367052
